ZNF148 (zinc finger protein 148)
Homo sapiens, ChEA3 tissue library, brain

Content: genes co-expressed with the factor in samples of this tissue

Co-expressed genes (300):
SKIC3, GOLGA4, MLH3, AC079781.7, CTD-2540L5.9, RP11-615J4.4, HECTD1, FAM20B, ARHGAP5, NRXN3, NCKAP1, RP11-131O15.2, WDR89, CTTNBP2, CTD-2561J22.1, NBEA, CEP295NL, CLTC, JMJD1C, CHD9, KPNA5, PIK3CA, DDX6, CCDC88A, PUS7L,
TAOK1, AKT3, ZNF638, HTN1, VPS13C, DST, ZYG11B, CYSLTR1, BIRC6, PPP6C, ANKRD36BP2, PPP1R12A, SEPTIN7, SHISA9, DMXL2, UBR3, FRYL, ZBTB44, SUB1, PROM1, ADGRB3, BLOC1S6, DMXL1, NTRK3, FAM241A,
ASTN2, MAP2, FRK, SFT2D2, TIGD1, SULT1B1, NRXN1, RPAP2, TBC1D8B, TMEM212, LRRC7, WDPCP, ZNF483, BMPR2, FAT3, RB1CC1, ANKRD12, TMEM45A, PCDH9, GRIA2, GUCY1A2, MORC4, PEG3, FUT9, ACSL3,
PJA2, RABGAP1L, DGKI, RC3H2, RLIM, SACS, ATP9B, SELENOI, FAM13B, ACTBP6, AL023806.1, ANK2, RUFY3, NEDD4, RP11-749H20.3, SLC8A1, PTPN4, APC, EHBP1, SLC35A1, CSRNP3, DMD, ORC4, RALGAPA1, TNIK,
VPS13B, PHIP, AKAP11, WDFY3, PPP1R9A, SMG1, ARHGEF12, CEP170, FSIP2, DNAJB14, FAM171B, CPLANE1, CDKL5, MATR3, ANKRD36C, CPEB4, ATM, HERC1, RP11-124L9.2, SNX13, ERBIN, PCM1, ARAP2, CLN5, SLC16A7,
NIPAL1, MYCBP2, KLHL24, MIPOL1, PARP15, PTPRD, CRIPAK, DLG1, ATP2B1, CAMSAP2, ZNF292, RGPD6, ZDBF2, ROCK2, PHC3, LRP1B, NAPG, AL109923.1, PDS5B, ZMYM2, NFAT5, DNAJB4, TPH2, TTN, MACF1,
XAF1, DNAJC10, ASB3, NAV3, LYST, TTC3, TULP4, PRKAG3, PDP1, BLTP1, GRIN2B, ANKRD36, MYO9A, TRIM2, CSMD3, UBE3A, KANSL1L, ZEB2, SESN3, RAPGEF2, ZSCAN30, MAGI2, WDR17, NF1, FTO,
CFAP69, GABRA4, AP000769.1, MPDZ, MAN1A2, KCNE4, KCNV1, RNF180, TMEM182, ITPR2, AC009237.10, KCNH7, STXBP5, SCN1A, TCF4, LMBRD2, PPM1A, DZIP3, PIK3C2A, IL1RAPL1, LRRTM3, ZBTB20, RANBP2, VCPIP1, OXR1,
ATP10B, FAM228B, ZNF300P1, EIF4E, CACNA2D1, KYNU, FER, GPBP1, CEP350, MAB21L3, HAPSTR1, PGAP1, SNTG1, JMY, ADAM32, SPRED1, ROBO2, GRIA3, ALPK1, AC009237.17, AC009238.7, MCTP1, PPIP5K2, MYO5A, LHB,
ODF2L, NLGN1, TMEM132B, CALM2, BRAF, ZFYVE16, CREBRF, PAK3, RELCH, PATE4, AHCTF1, ATRX, UGGT2, OGA, MDGA2, DENND4A, EPHA6, NEXMIF, NBN, OSBPL8, PRKCA, SMG1P1, KCNA4, HOMER1, RP11-455G16.1,
NEGR1, POTEC, EXOC6B, RAP2A, GOLGB1, RP11-551G24.3, VPS8, NXNL2, PCNX1, DOCK4, N4BP2L2, SCN2A, CFAP54, TMEM106B, CHL1, CLCN3, KMT2C, PDE4DIP, KIDINS220, CENPC, PLCB1, PCDH20, DPY19L2P1, ANKRD28, BRWD1,
FAM169A, LCE6A, TRAPPC3L, RP11-536C10.20, NRSN1, RYR2, OR8H2, LPGAT1, SEC31B, OR4A7P, PPFIA2, YRDCP3, HIPK3, CACNB4, PDE4D, CCSER1, BTBD8, ACOX1, SOD2, CFLAR, CCDC91, BCLAF1, C2CD5, SMG1P3, LNPEP
